positive regulation of neuron projection arborization
Drosophila melanogaster, Gene Ontology annotations

Any process that activates or increases the frequency, rate or extent of the process in which the anatomical structures of a neuron projection are generated and organized into branches.

Identifier: GO:0150012
Synonyms: positive regulation of neurite arborization; positive regulation of neurite branching; positive regulation of neuron projection branching
Parent terms: is a positive regulation of cell projection organization; is a positive regulation of developmental process; is a regulation of neuron projection arborization
Regulates: positively regulates neuron projection arborization
Aspect: biological process
Evidence codes: IMP mutant phenotype

Genes annotated directly (1):
- Naus (Nausicaa): involved in, IMP PMID:31164339
